# response to type III interferon (GO:0034342)

Organism: Homo sapiens
Source: miEAA, GO Annotations indirect mature

microRNAs (147):
- hsa-miR-1255b-5p
- hsa-miR-519c-3p
- hsa-miR-6086
- hsa-miR-4676-5p
- hsa-miR-130a-3p
- hsa-miR-3658
- hsa-miR-6858-3p
- hsa-miR-4533
- hsa-let-7a-5p
- hsa-miR-6516-5p
- hsa-miR-4295
- hsa-miR-6764-5p
- hsa-miR-3926
- hsa-miR-8089
- hsa-miR-4499
- hsa-miR-4500
- hsa-let-7d-5p
- hsa-miR-1236-3p
- hsa-miR-487a-5p
- hsa-miR-4646-5p
- hsa-miR-4537
- hsa-miR-4650-3p
- hsa-miR-4534
- hsa-miR-6726-5p
- hsa-miR-539-3p
- hsa-miR-6506-5p
- hsa-miR-6849-3p
- hsa-miR-1255a
- hsa-miR-4793-3p
- hsa-miR-487b-5p
- hsa-miR-3666
- hsa-miR-6771-3p
- hsa-miR-5703
- hsa-miR-151a-3p
- hsa-miR-3927-3p
- hsa-miR-519b-3p
- hsa-miR-4524a-3p
- hsa-miR-5186
- hsa-let-7f-5p
- hsa-miR-1915-3p
- hsa-let-7b-5p
- hsa-miR-4700-5p
- hsa-miR-454-3p
- hsa-miR-4662a-5p
- hsa-miR-224-3p
- hsa-miR-4458
- hsa-miR-4434
- hsa-miR-3612
- hsa-let-7g-5p
- hsa-miR-8082
- hsa-miR-3192-5p
- hsa-miR-449b-5p
- hsa-let-7i-5p
- hsa-miR-204-3p
- hsa-miR-4476
- hsa-miR-1976
- hsa-miR-6831-5p
- hsa-miR-4314
- hsa-miR-4254
- hsa-miR-650
- hsa-miR-6857-5p
- hsa-miR-4749-3p
- hsa-miR-449c-5p
- hsa-miR-6827-5p
- hsa-miR-4662b
- hsa-miR-1252-5p
- hsa-miR-3529-5p
- hsa-miR-379-5p
- hsa-miR-1277-3p
- hsa-miR-34b-5p
- hsa-miR-130b-3p
- hsa-miR-34c-5p
- hsa-miR-4496
- hsa-miR-3182
- hsa-miR-3116
- hsa-miR-340-3p
- hsa-let-7c-5p
- hsa-miR-485-3p
- hsa-miR-619-5p
- hsa-miR-5191
- hsa-miR-210-5p
- hsa-miR-6891-5p
- hsa-miR-6499-3p
- hsa-miR-140-5p
- hsa-miR-6851-5p
- hsa-miR-1827
- hsa-miR-4647
- hsa-miR-449a
- hsa-miR-4300
- hsa-miR-455-3p
- hsa-miR-365a-3p
- hsa-miR-6882-5p
- hsa-miR-197-5p
- hsa-miR-4531
- hsa-miR-300
- hsa-miR-6090
- hsa-miR-192-5p
- hsa-miR-3154
- hsa-miR-4450
- hsa-miR-6856-5p
- hsa-miR-301b-3p
- hsa-miR-519a-3p
- hsa-miR-522-3p
- hsa-miR-6758-5p
- hsa-miR-3690
- hsa-miR-2682-5p
- hsa-miR-5591-5p
- hsa-miR-6832-5p
- hsa-miR-5187-5p
- hsa-miR-548c-3p
- hsa-miR-365b-3p
- hsa-miR-6887-3p
- hsa-miR-4463
- hsa-miR-106a-3p
- hsa-miR-205-3p
- hsa-miR-6880-5p
- hsa-miR-4684-5p
- hsa-miR-6507-5p
- hsa-miR-6755-5p
- hsa-miR-34a-5p
- hsa-miR-301a-3p
- hsa-miR-4516
- hsa-miR-505-5p
- hsa-miR-1470
- hsa-miR-6827-3p
- hsa-miR-4667-5p
- hsa-miR-7847-3p
- hsa-miR-508-3p
- hsa-miR-6804-5p
- hsa-miR-6876-5p
- hsa-miR-377-5p
- hsa-miR-3689d
- hsa-miR-575
- hsa-miR-548s
- hsa-miR-7703
- hsa-miR-3613-3p
- hsa-miR-3132
- hsa-miR-665
- hsa-miR-3190-5p
- hsa-miR-920
- hsa-miR-3173-3p
- hsa-miR-4426
- hsa-miR-215-5p
- hsa-miR-1255b-2-3p
- hsa-let-7e-5p
- hsa-miR-381-3p
- hsa-miR-98-5p
